positive regulation of bone resorption
Homo sapiens, Gene Ontology annotations

Any process that activates or increases the frequency, rate or extent of bone resorption.

Identifier: GO:0045780
Synonyms: up regulation of bone resorption; up-regulation of bone resorption; upregulation of bone resorption
Parent terms: is a regulation of bone resorption; is a positive regulation of multicellular organismal process
Regulates: positively regulates bone resorption
Aspect: biological process
Evidence codes: IBA biological aspect of ancestor; IDA direct assay; IEA electronic annotation; IMP mutant phenotype; ISS sequence or structural similarity

Genes annotated directly (10):
- ADAM8 (ADAM metallopeptidase domain 8): involved in, ISS
- DLK1 (delta like non-canonical Notch ligand 1): involved in, IDA (positively regulates bone resorption) PMID:21308776; IEA
- ITGB1 (integrin subunit beta 1): involved in, IEA
- ITGB3 (integrin subunit beta 3): involved in, IEA
- MC4R (melanocortin 4 receptor): involved in, IMP PMID:16614075; IEA
- PRKCA (protein kinase C alpha): involved in, ISS
- SPP1 (secreted phosphoprotein 1): involved in, IEA
- TMEM64 (transmembrane protein 64): involved in, IBA
- TNFRSF11A (TNF receptor superfamily member 11a): involved in, IBA
- TNFSF11 (TNF superfamily member 11): involved in, IDA PMID:17241109

Genes annotated directly: involved in, ISS; IEA (5):
- DCSTAMP (dendrocyte expressed seven transmembrane protein)
- DEF8 (differentially expressed in FDCP 8 homolog)
- PLEKHM1 (pleckstrin homology and RUN domain containing M1)
- RUFY4 (RUN and FYVE domain containing 4)
- SYK (spleen associated tyrosine kinase)
